Organism: Mus musculus
Source: miEAA, miRPathDB GO Biological process mature

microRNAs (3):
- mmu-miR-151-5p
- mmu-miR-1936
- mmu-miR-2861

microRNA set: nucleoside phosphate metabolic process
